Organism: Homo sapiens
Source: miEAA, miRTarBase mature

microRNAs (122):
hsa-let-7a-5p hsa-let-7b-5p hsa-let-7c-5p hsa-let-7d-5p hsa-let-7e-5p hsa-let-7f-5p hsa-let-7g-5p hsa-let-7i-5p hsa-miR-106b-5p hsa-miR-1248 hsa-miR-125a-3p hsa-miR-125a-5p hsa-miR-126-5p hsa-miR-129-2-3p hsa-miR-1294 hsa-miR-1304-5p hsa-miR-130a-3p hsa-miR-135a-5p hsa-miR-135b-5p hsa-miR-145-5p hsa-miR-148a-3p hsa-miR-148a-5p hsa-miR-151a-5p hsa-miR-155-5p hsa-miR-16-2-3p
hsa-miR-16-5p hsa-miR-17-5p hsa-miR-1827 hsa-miR-184 hsa-miR-185-5p hsa-miR-186-5p hsa-miR-195-3p hsa-miR-196a-5p hsa-miR-196b-5p hsa-miR-19a-3p hsa-miR-19b-1-5p hsa-miR-19b-2-5p hsa-miR-20a-5p hsa-miR-21-5p hsa-miR-212-3p hsa-miR-222-3p hsa-miR-23a-3p hsa-miR-24-3p hsa-miR-25-3p hsa-miR-25-5p hsa-miR-2682-5p hsa-miR-26a-5p hsa-miR-29a-3p hsa-miR-29b-3p hsa-miR-302a-5p
hsa-miR-30a-3p hsa-miR-30c-5p hsa-miR-30d-3p hsa-miR-30d-5p hsa-miR-30e-3p hsa-miR-3133 hsa-miR-3157-5p hsa-miR-3159 hsa-miR-320a-3p hsa-miR-320b hsa-miR-323a-3p hsa-miR-324-3p hsa-miR-335-5p hsa-miR-33a-5p hsa-miR-33b-5p hsa-miR-34a-3p hsa-miR-34a-5p hsa-miR-34b-3p hsa-miR-34b-5p hsa-miR-34c-5p hsa-miR-371a-3p hsa-miR-373-3p hsa-miR-375-3p hsa-miR-377-5p hsa-miR-378a-3p
hsa-miR-3919 hsa-miR-423-5p hsa-miR-4289 hsa-miR-429 hsa-miR-4316 hsa-miR-4426 hsa-miR-4432 hsa-miR-449a hsa-miR-449c-5p hsa-miR-4510 hsa-miR-451a hsa-miR-455-3p hsa-miR-4647 hsa-miR-4662b hsa-miR-4668-5p hsa-miR-4677-3p hsa-miR-4691-3p hsa-miR-4699-3p hsa-miR-4762-5p hsa-miR-4797-5p hsa-miR-487b-3p hsa-miR-494-3p hsa-miR-512-5p hsa-miR-513c-5p hsa-miR-514b-5p
hsa-miR-516a-5p hsa-miR-5197-5p hsa-miR-548au-3p hsa-miR-561-3p hsa-miR-586 hsa-miR-599 hsa-miR-6086 hsa-miR-622 hsa-miR-6507-3p hsa-miR-655-5p hsa-miR-6765-5p hsa-miR-7-5p hsa-miR-744-5p hsa-miR-8074 hsa-miR-889-5p hsa-miR-92a-1-5p hsa-miR-92a-2-5p hsa-miR-92a-3p hsa-miR-92b-3p hsa-miR-93-5p hsa-miR-940 hsa-miR-98-5p

microRNA set: MYC
